# myopathy

Organism: Mus musculus
Source: Alliance of Genome Resources disease annotations
Further genes annotated only to more specific terms: 432
Evidence codes: IEA electronic annotation; TAS traceable author statement

A muscular disease in which the muscle fibers do not function resulting in muscular weakness.

Associated genes (59):
- Actrt3 (actin related protein T3): implicated via orthology, IEA based on Act88F (Dme)
- Col4a6 (collagen, type IV, alpha 6): implicated via orthology, IEA based on Col4a1 (Dme)
- Flnb (filamin, beta): implicated via orthology, IEA based on cher (Dme)
- Tardbp (TAR DNA binding protein): implicated via orthology, IEA based on TARDBP (Hsa)
- Col18a1 (collagen, type XVIII, alpha 1): implicated via orthology, IEA based on Mp (Dme)
- Lmnb1 (lamin B1): implicated via orthology, IEA based on Lam (Dme), LamC (Dme)
- Mb (myoglobin): implicated via orthology, IEA based on MB (Hsa)
- Clcnkb (chloride channel, voltage-sensitive Kb): implicated via orthology, IEA based on ClC-a (Dme)
- Mybpc2 (myosin binding protein C, fast-type): implicated via orthology, IEA based on mybpc2b (Dre)
- Fhl1 (four and a half LIM domains 1): implicated via orthology, IEA based on fhl1a (Dre)
- Myh4 (myosin, heavy polypeptide 4, skeletal muscle): implicated via orthology, IEA based on Mhc (Dme)
- Actl7a (actin-like 7a): implicated via orthology, IEA based on Act88F (Dme)
- Col15a1 (collagen, type XV, alpha 1): implicated via orthology, IEA based on Mp (Dme)
- Ampd1 (adenosine monophosphate deaminase 1): implicated via orthology, IEA based on AMPD1 (Hsa)
- Pnpla2 (patatin-like phospholipase domain containing 2): implicated via orthology, IEA based on PNPLA2 (Hsa)
- Tpm2 (tropomyosin 2, beta): implicated via orthology, IEA based on TPM2 (Hsa)
- Mtmr2 (myotubularin related protein 2): implicated via orthology, IEA based on mtm (Dme)
- Myh6 (myosin, heavy polypeptide 6, cardiac muscle, alpha): implicated via orthology, IEA based on Mhc (Dme)
- Flna (filamin, alpha): implicated via orthology, IEA based on cher (Dme)
- Myh3 (myosin, heavy polypeptide 3, skeletal muscle, embryonic): implicated via orthology, IEA based on Mhc (Dme)
- Myh7 (myosin, heavy polypeptide 7, cardiac muscle, beta): implicated via orthology, IEA based on Mhc (Dme)
- Psmc5 (protease (prosome, macropain) 26S subunit, ATPase 5): implicated via orthology, IEA based on RPT6 (Sce)
- Mybpc3 (myosin binding protein C, cardiac): implicated via orthology, IEA based on MYBPC3 (Hsa)
- Col4a2 (collagen, type IV, alpha 2): implicated via orthology, IEA based on Col4a1 (Dme)
- Actrt1 (actin-related protein T1): implicated via orthology, IEA based on Act88F (Dme)
- Pfn4 (profilin family, member 4): implicated via orthology, IEA based on chic (Dme)
- Actl9 (actin-like 9): implicated via orthology, IEA based on Act88F (Dme)
- Acte1 (actin, epsilon 1): implicated via orthology, IEA based on Act88F (Dme)
- Megf11 (multiple EGF-like-domains 11): implicated via orthology, IEA based on drpr (Dme)
- Pear1 (platelet endothelial aggregation receptor 1): implicated via orthology, IEA based on drpr (Dme)
- Actl7b (actin-like 7b): implicated via orthology, IEA based on Act88F (Dme)
- Dnm2 (dynamin 2): implicated, TAS (Dnm2<tm2.1Ics>) PMID:32129442
- Myh1 (myosin, heavy polypeptide 1, skeletal muscle, adult): implicated via orthology, IEA based on Mhc (Dme)
- Lpl (lipoprotein lipase): implicated via orthology, IEA based on LPL (Hsa)
- Pdlim7 (PDZ and LIM domain 7): implicated via orthology, IEA based on alp-1 (Cel)
- Lmnb2 (lamin B2): implicated via orthology, IEA based on Lam (Dme), LamC (Dme)
- Atp2a1 (ATPase, Ca++ transporting, cardiac muscle, fast twitch 1): marker via orthology, IEA based on Atp2a1 (Rno)
- Actrt2 (actin-related protein T2): implicated via orthology, IEA based on Act88F (Dme)
- Flnc (filamin C, gamma): implicated via orthology, IEA based on cher (Dme)
- Myh2 (myosin, heavy polypeptide 2, skeletal muscle, adult): implicated via orthology, IEA based on Mhc (Dme)
- Golga2 (golgin A2): implicated via orthology, IEA based on GOLGA2 (Hsa)
- Myh7b (myosin, heavy chain 7B, cardiac muscle, beta): implicated via orthology, IEA based on Mhc (Dme)
- Myh13 (myosin, heavy polypeptide 13, skeletal muscle): implicated via orthology, IEA based on Mhc (Dme)
- Lmna (lamin A): implicated via orthology, IEA based on Lam (Dme), LamC (Dme)
- Acta1 (actin alpha 1, skeletal muscle): implicated via orthology, IEA based on Act88F (Dme)
- Mtmr1 (myotubularin related protein 1): implicated via orthology, IEA based on mtm (Dme)
- Npl (N-acetylneuraminate pyruvate lyase): implicated via orthology, IEA based on npl (Dre)
- Ldb3 (LIM domain binding 3): implicated via orthology, IEA based on alp-1 (Cel)
- Clcn2 (chloride channel, voltage-sensitive 2): implicated via orthology, IEA based on ClC-a (Dme)
- Myh15 (myosin, heavy chain 15): implicated via orthology, IEA based on Mhc (Dme)
- Pdlim5 (PDZ and LIM domain 5): implicated via orthology, IEA based on alp-1 (Cel)
- Mtm1 (X-linked myotubular myopathy gene 1): implicated via orthology, IEA based on mtm (Dme)
- Fhl4 (four and a half LIM domains 4): implicated via orthology, IEA based on fhl1a (Dre)
- Clcnka (chloride channel, voltage-sensitive Ka): implicated via orthology, IEA based on ClC-a (Dme)
- Asnsd1 (asparagine synthetase domain containing 1): implicated, TAS (Asnsd1<Gt(OST460318)Lex>) PMID:32638637
- Megf10 (multiple EGF-like-domains 10): implicated via orthology, IEA based on drpr (Dme), megf10 (Dre)
- Hmgcr (3-hydroxy-3-methylglutaryl-Coenzyme A reductase): implicated via orthology, IEA based on Hmgcr (Dme)
- Clcn1 (chloride channel, voltage-sensitive 1): implicated via orthology, IEA based on ClC-a (Dme)
- Myh8 (myosin, heavy polypeptide 8, skeletal muscle, perinatal): implicated via orthology, IEA based on Mhc (Dme)

Identifier: DOID:423
Synonyms: Myopathic Condition; Myopathic Conditions; Myopathies
Parent terms: is a muscle tissue disease
Child terms with annotated genes: X-linked myopathy with excessive autophagy (1); myoglobinuria (5); myofibrillar myopathy (20); King Denborough syndrome (1); congenital myopathy (108); myopathy with extrapyramidal signs (1); neurogenic scapuloperoneal syndrome Kaeser type (1); myofascial pain syndrome (3); myositis (98); mitochondrial myopathy (58); muscular atrophy (57); polymyalgia rheumatica (6); Tubular Aggregate Myopathies (2); Reducing Body Myopathies (1); Myopathy with myalgia, increased serum creatine kinase, and with or without episodic rhabdomyolysis (2); myopathy of extraocular muscle (2); muscular dystrophy (204)
